Organism: Homo sapiens
Source: Probes & Drugs

Targets (8):
- ALD-1: substrate; covalent
- ALDOA (aldolase, fructose-bisphosphate A): substrate; covalent
- AROA': substrate; covalent
- DHAK: substrate; covalent
- FBP1 (fructose-bisphosphatase 1): substrate; covalent
- FBXO3 (F-box protein 3): substrate; covalent
- LACD2: substrate; covalent
- YIHT: substrate; covalent

Compound: Dihydroxyacetone phosphate
